RXRB
Homo sapiens, Harmonizome dataset Pathway Commons Protein-Protein Interactions

retinoid X receptor, beta. This gene encodes a member of the retinoid X receptor (RXR) family of nuclear receptors which are involved in mediating the effects of retinoic acid (RA). The encoded protein forms homodimers with the retinoic acid, thyroid hormone, and vitamin D receptors, increasing both DNA binding and transcriptional function on their respective response elements. This gene lies within the major histocompatibility complex (MHC) class II region on chromosome 6. Alternatively spliced transcript variants encoding multiple isoforms have been observed for this gene. [provided by RefSeq, Jul 2012] (NCBI Entrez Gene Database, 6257)

Link: http://www.ncbi.nlm.nih.gov/gene/6257
Set type: interacting protein
Association: protein-protein associations from low-throughput or high-throughput protein-protein interaction data
Measurement: association by data aggregation

Genes (796):
EXOC7, SUPT16H, HNRNPA2B1, NIPBL, ZC3H15, CPSF7, PHGDH, PCNT, CLASP1, NACC1, NCAPD2, RBBP5, SF3B5, RPS13, UBE2S, NR1H3, DYNC1H1, SHROOM3, BYSL, PSMD13, KLHL11, NAT10, HDLBP, SND1, ETF1,
NUP155, PSMD12, RPL22, SRSF11, TBCA, TLN1, SRSF1, SEPTIN9, TMPO, HDAC2, EPRS1, ANAPC2, BTAF1, CAPG, SNRPE, ELF2, DAZAP1, CDKN2AIP, DDX41, SHC1, PARVA, MAP2K4, GTF2E1, SRP72, CAPRIN1,
ITPK1, NAA38, EIF4B, PUS1, EXOC5, BRD2, SNRPD3, PTBP2, SRSF9, CCAR1, CCT7, EEF1E1, POLD1, DOCK5, MAD1L1, SUB1, TUBB, RBBP7, RFC5, IK, TJP1, ERAL1, SF3B3, RAB3GAP1, TUBA4A,
MARCKS, MAPK1, RBM7, PRP4K, RANGAP1, MCM3, LUC7L2, WDR18, THUMPD1, RFC1, PECR, SRP68, ANAPC7, HARS2, ASPH, SERBP1, SRRM1, RPS8, PUF60, USP39, RPS4X, PSMD1, KIF4A, NSUN5, FAF1,
DNAJB14, POP4, NR3C1, RPN1, SRC, EHHADH, FEN1, TRIP13, MED12, TUBB4B, VPS33B, MYO15B, FXR1, RPP30, PSMC6, RPP38, GATAD2A, GMPS, CPSF3, EIF3I, HARS1, CNOT10, GNAS, TNFAIP2, MPP2,
CHD1L, GTF2B, AIMP1, AP1B1, RFC2, DHX9, SMARCE1, BUB1B, SF3A2, STRAP, GTF2H1, ARHGEF1, NR0B2, ZC3H4, LSM3, PCBP1, SPTBN1, SEC24C, EXOC4, PUM1, BRD4, HNRNPA1, SIN3A, ARGLU1, RFC3,
KARS1, PTMS, TJP2, SETX, RNMT, RPS15A, SUGT1, RPL8, EIF4A2, STAG2, HIRA, ATIC, SF3A3, SMC2, TOP1, RFX1, UCHL5, MED4, CCT5, RTCA, CPSF2, CARD10, POLR3E, PSMC5, BAZ1A,
HUWE1, CDK9, GTF3C5, NARS1, TFPI, EIF4H, RPS9, SSB, CACNA1B, PUS7, CTNND1, RPS3A, ILF2, FANCD2, FUBP1, DNAH1, CDC20, ERCC1, PLK1, ILF3, DCTN2, RPLP0, RPS18, LMO7, IGF2BP1,
EHD1, FHOD1, RPS10, RBM42, EIF2S3, EIF4A3, AURKB, SNRPC, COPB1, PSMD3, SYMPK, ENAH, GULP1, NRF1, BID, STAT3, PRKDC, PNN, NUF2, SF3A1, NBN, UNC45A, SMARCC2, FASTKD2, ZC3HC1,
RGPD6, ARHGEF2, RPS6KB1, VIM, TARS2, COPG1, INTS6, TRMT61A, SMARCB1, LSM7, GOLGB1, HSP90B1, NXF1, SMCHD1, NMT1, TACC2, PICALM, SRSF6, KIF5A, SART1, PTBP3, CPLX1, H4C6, PLEC, CNOT1,
G3BP2, DOCK8, RBM12, CCNB1, NR4A2, HNRNPA3, MED12L, CKAP5, ARID1A, HBS1L, DEPDC7, TRIM21, NOC4L, POLRMT, SSUH2, CPSF1, NUDC, NOP9, BCAS2, GRWD1, HSPB1, EFTUD2, TUBGCP2, SMN2, TRMT6,
U2AF2, SRP54, GEMIN6, GPKOW, TFB2M, SMC4, USP10, PABPN1, CCT6A, NME2, NARS2, MTREX, AHNAK, RPS3, EIF3C, PPP1CA, PRKCG, LRRC59, LRPPRC, UBE2N, COPG2, RPL31, DDX3X, EMG1, ZNF638,
BCLAF1, ALYREF, ANXA7, NONO, GPS2, HNRNPM, HDAC1, TNPO1, GTPBP1, METTL1, ADNP, LUC7L3, CHERP, INTS1, TMEM214, EIF3A, TSG101, PRPF8, HNRNPLL, UBE2M, CDC16, PCSK6, TRMT112, HNRNPDL, VDR,
FN1, SRRT, CSDE1, NSF, RARG, TMOD3, MACF1, NCOA3, FERMT1, POLR3C, NR1H2, MAPK3, LENG9, GTF2I, SYNCRIP, PSMC3, U2AF1, KNL1, TLN2, NCAPH, HNRNPAB, HSPA5, EWSR1, HNRNPR, PSMD11,
CDC27, SNRPD2, MARS1, EDC4, AKT1, DARS1, DDX19B, MED1, CHD8, LSM6, BZW1, MYC, PRCC, EXOSC6, USP24, LARS1, PRPF19, CWC15, KIF2C, HNF4A, NF1, RPS14, NRG1, BRD8, DDX19A,
CNP, PEG3, RNF17, CAPZA1, WRNIP1, LAS1L, TRMT1L, ZDHHC12, MAX, HIP1R, RBM4, PSMC4, RPS26, SSBP1, MELK, TRIM25, USO1, SRSF3, NCOA1, H1-5, NUP107, DHX15, PRMT1, SMARCAD1, LRRC1,
SF3B2, HMGB2, IGF2BP3, RTRAF, SRP9, EIF2B4, SUMO2, DDX17, YWHAE, TRUB1, LSM14A, AKAP8, SMURF2, ACTL6A, MBP, HNRNPC, POLR2E, SEH1L, GRIP1, ADD3, ASCC3, HLTF, IPO7, EIF3E, RPL35,
ORC2, SNRPA1, CIRBP, TUBA1C, CDC73, PKN2, COPB2, UBN1, SNW1, PARP1, PELO, RALY, PGD, SMU1, LIMS1, RAD18, IQGAP1, ZBTB7C, PES1, RPS23, IGF2BP2, DDX42, ECT2, HSPA9, DDX39A,
SREK1, RARB, POLR2C, DDB1, VCP, CCT4, MAP7, XPO5, HSPD1, SNRNP70, MATR3, SMARCD1, TRAP1, RARA, SFPQ, STAB1, UPF1, TRIM28, MDN1, MTDH, G3BP1, TARDBP, UBC, DNM2, SRSF2,
SPATS2L, TUBG1, NFKB2, KDM1A, BRD7, DYNC1LI2, PSMC2, PRPF6, DBR1, CHCHD1, ARFIP1, CHEK1, MSH6, LUC7L, BUB1, DTYMK, TIA1, GSDME, MRM1, HNRNPK, CLINT1, MTA3, HSPA12A, XRCC5, PIP4K2A,
DNAJC9, FUS, PPARD, SPEN, SNRNP40, CUL1, DIDO1, PSTPIP2, SFI1, GRB7, SMC3, RPS12, EPPK1, SENP3, ACTB, RPS11, TPX2, ACTR1A, MYH9, ESF1, RPS6, MRPS12, MOGS, MTA2, API5,
SUMO1, NDC80, RPL24, PPARG, PBXIP1, HNRNPU, VPS36, MARK2, ETV6, EIF2S2, ANLN, NPM1, HKDC1, HNRNPD, SCAF8, RNF130, MYBBP1A, XRN2, EIF4G2, PRPF3, SNRNP200, TWF1, HSPA8, QARS, NUDT21,
TAF15, PARVB, HNRNPH1, EIF3L, COPA, PPFIA1, CPSF6, RPL23, EIF5B, RBM39, AFG2A, TIAL1, SNRPD1, RCOR1, CCT8, APPL1, RACGAP1, RPL13, EIF2D, PPP2R1A, CCT2, TBL1XR1, SF3B1, DDX21, CTNNA1,
HADHB, RBBP4, TOX4, HELLS, MCFD2, EHMT1, SRP14, TSLIG3A, DDX5, RNF32-DT, RUVBL1, ERCC6L, DRG1, MCM5, PAK4, UBL4A, ASF1A, PDLIM7, PCBP2, RBMX, PRPF31, EHD4, GEMIN5, SMC1A, SPTAN1,
PFKP, NR1I2, THRAP3, DDX6, ARCN1, UBAP2L, EPS8L2, RPS6KB2, GEMIN4, SNX2, UBA5, NOP56, THRA, GAPDH, SNRPA, MAP4, CLTA, VPS51, MVP, HIC2, HNRNPF, DHX16, EXOSC10, DDX54, HNRNPA0,
H1-10, HEXIM1, WDR33, RBM45, SLIRP, LRRC47, U2SURP, IMP3, SPOP, KHDRBS1, POLR1C, EML4, BUB3, FBL, NELFB, RFC4, RPS24, SCYL2, TRRAP, SMARCA5, SGSM2, YLPM1, RPS25, LONP1, DDX47,
CCT3, NUP93, RANBP2, TAF5L, KIF11, SEC23A, RIF1, DSP, KANSL1, EIF3G, EIF3F, HSP90AA1, THAP1, LSM2, POLR3D, KIF21A, TUBGCP3, HAUS7, COPS5, DMAP1, DNM1L, RARS1, EIF3D, MAGEE2, NCOR1,
OXSR1, FASN, TAF11, NSUN2, IPO9, CDC5L, DDX18, INTS3, HNRNPL, MAP4K4, EEF1A1, KPNA2, AIMP2, EIF3B, MRE11, RAD50, RPL26, DUS3L, PPM1D, KHSRP, RPS6KA4, DYNC1LI1, LRRC40, ORC3, RUVBL2,
UHRF1, INTS8, NUCLEOLIN, HSPA6, RPL3, RPL23A, GUF1, EIF2S1, ROCK2, KPNB1, RFX5, RPS28, CSE1L, EPB41L3, MSH2, MED16, ELAVL1, ANXA11, CDC23, PLRG1, POLR3A, UPF2, THRB, DDX1, GNB3,
PTBP1, UMPS, PSPC1, SNAPC4, DDX39B, ATP5ME, PPP3CA, STX18, PRKCI, YEATS4, NIBAN2, AKAP13, DNAJA1, TAF1, ABT1, GCN1, PEG10, RPS7, CNOT3, GTF3C2, CNOT12, ANAPC1, EXOC2, DHX38, ELP1,
SRSF5, TUBGCP4, STK24, VPS33A, SRSF4, LRWD1, RTCB, RPL38, PSMD2, TPR, FANCI, EIF4A1, LMNA, TANC2, PSMC1, PRKCA, RBM17, NR2C2, ABCF3, SOS2, TSN, RAVER1, LSM1, XRCC6, RBM14,
APCDD1, MAP2K7, SCRIB, TCP1, SRA1, SRSF7, ACTR2, CSTF3, NRIP1, ABCF1, PFKM, DIS3, SMARCC1, SNX12, HSP90AB1, MACO1, DIAPH1, NR2E3, IARS1, RPS2, IPO5
